neuroblastoma cell
Homo sapiens, TISSUES (Jensen lab), knowledge channel; confidence from 1 to 5

Malignant tumour cell derived from primitive ganglion cells. Mainly a tumour of childhood. Commonest sites are adrenal medulla and retroperitoneal tissue. The cells may partially differentiate into cells having the appearance of immature neurons.

Identifier: BTO:0000931
Aspect: BrendaTissueOBO

Genes annotated directly: confidence 4, UniProtKB-RC (184):
HAND2, XRN1, HDAC5, PRKCZ, ARL6IP5, ELAVL4, RAMP1, UFM1, STMN2, ARHGEF7, OXR1, ITPA, PRUNE2, PODXL2, IGSF9, NES, GOLGA5, ZC3H14, TFDP2, NME1, PAQR4, ATRAID, RPL17, KNSTRN, ATP7A,
NACA, MARK3, LRRN1, RAD17, GZF1, KIF1B, ADPRM, UBR7, HDHD2, ATP5MJ, PARD6A, SHC1, EFCAB11, MCL1, PAK4, NXPH2, CPLX3, ARHGDIA, TET2, SLC35B2, INSM2, DHPS, HNRNPC, KCNQ2, YIPF5,
POGZ, ZNF343, ZC4H2, TVP23C, IGLON5, DET1, NACA2, PARD6B, SLC9A9, RIMS1, ALX3, ZFPL1, PTRHD1, ZNF547, GALP, NDRG2, SEC11A, SLC11A2, RPUSD4, C6orf62, THAP11, SMIM3, NXPH1, PIP4P1, J3QL51_HUMAN,
SLC22A17, TAFA5, NBAS, NRL, MAB21L1, TTC21B, PISD, CACNA2D1, HIP1R, HIRIP3, TRMT10B, VAMP2, ARFGAP2, DLX6, MARCHF11, ZNF839, AARSD1, XRCC5, ZNF540, SCN11A, CACNA1D, FCF1, COLEC11, AUH, SCRIB,
PPP4R3A, DCAF4, C14orf93, CALCOCO2, MORC2, MAT2B, MSX1, MTFMT, POMT2, CNTN1, ZNF747, CPTP, THOC6, FAT4, TPPP, NME2, DMAC2, CYYR1, ZUP1, SFXN2, PRORP, HOXD8, CENPBD1P, RGS5, RAMP2,
ARMH4, IPO4, KHSRP, TTC8, CASD1, TEX10, CNTNAP1, YIPF4, BTBD7, DHRS4, RAD54B, DCAF11, FBXO34, CBLB, DNAAF2, TLE5, LGMN, SPATS2, NCOA7, CCNK, TP73, PTPRR, TMEM273, NGRN, ASNSD1,
E9PJC4_HUMAN, FADS1, TUBGCP4, LRR1, PCK2, INTS10, MGST2, ACOT1, BIRC5, RAD51B, DTNBP1, PSMC2, PARD6G, CCNY, NRG2, PTGES3L-AARSD1, ANXA5, DICER1, PHOX2B, DGLUCY, ACTN4, WDR77, UQCRFS1, LSM14B, NUBPL,
RITA1, DHRS9, FUCA1, TM9SF1, NUSAP1, UEVLD, GULP1, STARD4, ACOT4
